microRNA set: Autism Spectrum Disorder
Species: Homo sapiens
Database: miEAA, HMDD precursor

microRNAs (14):
hsa-mir-132 hsa-mir-140 hsa-mir-146a hsa-mir-182 hsa-mir-184 hsa-mir-21 hsa-mir-212 hsa-mir-221 hsa-mir-34b hsa-mir-363 hsa-mir-4436b-1 hsa-mir-4436b-2 hsa-mir-484 hsa-mir-93
